RNF144A
Homo sapiens, miEAA, miRTarBase mature

microRNAs (4):
hsa-miR-335-5p hsa-miR-26b-5p hsa-miR-125b-5p hsa-miR-24-3p
